# exosome (RNase complex)

Organism: Macaca mulatta
Source: Gene Ontology annotations
Aspect: cellular component
Evidence codes: IBA biological aspect of ancestor; IEA electronic annotation

A ribonuclease complex that has 3-prime to 5-prime exoribonuclease activity and possibly endoribonuclease activity, producing 5-prime-phosphomonoesters. Participates in a multitude of cellular RNA processing and degradation events preventing nuclear export and/or translation of aberrant RNAs. Restricted to processing linear and circular single-stranded RNAs (ssRNA) only. RNAs with complex secondary structures may have to be unwound or pre-processed by co-factors prior to entering the complex, esp if the 3-prime end is structured.

Genes annotated directly (5):
- A0A1D5Q151: part of, IBA
- A0A1D5RGU8: part of, IBA
- C1D (C1D nuclear receptor corepressor): part of, IBA
- MPHOSPH6 (M-phase phosphoprotein 6): colocalizes with, IEA
- MTREX (Mtr4 exosome RNA helicase): colocalizes with, IEA

Genes annotated directly: part of, IEA (11):
- A0A5F7ZBM1
- EXOSC3 (exosome component 3)
- EXOSC9 (exosome component 9)
- EXOSC1 (exosome component 1)
- EXOSC10 (exosome component 10)
- DIS3L (DIS3 like exosome 3'-5' exoribonuclease)
- EXOSC5 (exosome component 5)
- EXOSC2 (exosome component 2)
- EXOSC4 (exosome component 4)
- EXOSC8 (exosome component 8)
- EXOSC7 (exosome component 7)

Further genes annotated to more specific terms (4):
CARHSP1, DIS3, NVL, WDR74

Identifier: GO:0000178
Synonyms: exosome (ribonucleasease complex); exosome multienzyme ribonuclease complex
Parent terms: is a exoribonuclease complex; part of intracellular anatomical structure
Child terms with annotated genes: nuclear exosome (RNase complex) (15); cytoplasmic exosome (RNase complex) (12)
